Organism: Homo sapiens
Source: Harmonizome dataset Pathway Commons Protein-Protein Interactions
Set type: interacting protein
Association: protein-protein associations from low-throughput or high-throughput protein-protein interaction data
Measurement: association by data aggregation

Genes (12):
- SHC1 (SHC adaptor protein 1)
- IRS2 (insulin receptor substrate 2)
- JAK3 (Janus kinase 3)
- IL10RB (interleukin 10 receptor subunit beta)
- SLA2 (Src like adaptor 2)
- IRS1 (insulin receptor substrate 1)
- A2M (alpha-2-macroglobulin)
- SOS2 (SOS Ras/Rho guanine nucleotide exchange factor 2)
- SOS1 (SOS Ras/Rac guanine nucleotide exchange factor 1)
- PIK3CA (phosphatidylinositol-4,5-bisphosphate 3-kinase catalytic subunit alpha)
- PIK3CB (phosphatidylinositol-4,5-bisphosphate 3-kinase catalytic subunit beta)
- IL10RA (interleukin 10 receptor subunit alpha)

Gene list: IL10
interleukin 10. The protein encoded by this gene is a cytokine produced primarily by monocytes and to a lesser extent by lymphocytes. This cytokine has pleiotropic effects in immunoregulation and inflammation. It down-regulates the expression of Th1 cytokines, MHC class II Ags, and costimulatory molecules on macrophages. It also enhances B cell survival, proliferation, and antibody production. This cytokine can block NF-kappa B activity, and is involved in the regulation of the JAK-STAT signaling pathway. Knockout studies in mice suggested the function of this cytokine as an essential immunoregulator in the intestinal tract. Mutations in this gene are associated with an increased susceptibility to HIV-1 infection and rheumatoid arthritis.[provided by RefSeq, May 2011] (NCBI Entrez Gene Database, 3586)
Link: http://www.ncbi.nlm.nih.gov/gene/3586
